Organism: Homo sapiens
Source: Harmonizome dataset DisGeNET Gene-Disease Associations
Set type: disease
Association: gene-disease associations curated from genetic association studies
Measurement: genetic association by data aggregation from genome-wide association and other genetic association studies

Genes (30):
NGFR, TET2, KRAS, CASP9, LMLN, MMP9, NGF, IL2RA, SRSF2, ICAM1, SERPINB6, IL13, TLR3, IDH2, KIT, CTLA4, KITLG, HDC, IL4, SLC5A6, PLA2G2E, CSF2, IL6ST, TP53, ISG20,
CD72, IL2, LRPPRC, HS2ST1, IL27RA

Gene list: Mast Cell Neoplasm
A hematologic cancer that has_material_basis_in mast cells. (Human Disease Ontology, DOID_3664)
Link: https://www.disgenet.org/browser/0/1/0/C0334664
